GO term: armadillo repeat domain binding
Species: Bos taurus
Database: Gene Ontology annotations
Description: Binding to an armadillo repeat domain, an approximately 40 amino acid long tandemly repeated sequence motif first identified in the Drosophila segment polarity protein armadillo. Arm-repeat proteins are involved in various processes, including intracellular signaling and cytoskeletal regulation.
Identifier: GO:0070016
Synonyms: Arm repeat domain binding; armadillo domain binding; armadillo repeat binding
Parent terms: is a protein domain specific binding
Aspect: molecular function
Evidence codes: IEA electronic annotation

Genes annotated directly: enables, IEA (6):
- CNOT1 (CCR4-NOT transcription complex subunit 1)
- CTNNBIP1 (catenin beta interacting protein 1)
- LEF1 (lymphoid enhancer binding factor 1)
- STRN (striatin)
- STRN3 (striatin 3)
- STRN4 (striatin 4)
